Organism: Homo sapiens
Source: miEAA, miRPathDB GO Biological process mature

microRNAs (7):
- hsa-miR-146a-5p
- hsa-miR-200a-3p
- hsa-miR-23b-3p
- hsa-miR-125b-1-3p
- hsa-miR-133a-5p
- hsa-miR-203a-3p
- hsa-miR-27a-5p

microRNA set: regulation of bone remodeling
